# positive regulation of endoplasmic reticulum unfolded protein response

Organism: Homo sapiens
Source: miEAA, miRPathDB GO Biological process mature

microRNAs (7):
hsa-miR-32-5p hsa-miR-214-3p hsa-miR-148a-3p hsa-miR-191-5p hsa-miR-199a-5p hsa-miR-92b-3p hsa-miR-210-3p
